Organism: Bos taurus
Source: Gene Ontology annotations
Aspect: molecular function
Evidence codes: IBA biological aspect of ancestor; IEA electronic annotation

Genes annotated directly (1):
- MPG (N-methylpurine DNA glycosylase): enables, IEA; IBA

GO term: alkylbase DNA N-glycosylase activity
Catalysis of the reaction: DNA with alkylated base + H2O = DNA with abasic site + alkylated base. This reaction is the hydrolysis of DNA by cleavage of the N-C1' glycosidic bond between the target damaged DNA base and the deoxyribose sugar to remove an alkylated base, leaving an apyrimidinic or apurinic site.
Identifier: GO:0003905
Synonyms: alkylbase DNA glycosidase activity; DNA-3-methyladenine glycosidase II activity
Parent terms: is a DNA N-glycosylase activity
